negative regulation of acute inflammatory response (GO:0002674)
Rattus norvegicus, miEAA, GO Annotations indirect mature

microRNAs (4):
- rno-miR-290
- rno-miR-342-3p
- rno-miR-27a-5p
- rno-miR-150-5p
